Organism: Homo sapiens
Source: miEAA, miRPathDB GO Biological process mature

microRNAs (2):
hsa-miR-4517, hsa-miR-107

microRNA set: protein localization to plasma membrane raft
